Organism: Rattus norvegicus
Source: Gene Ontology annotations
Aspect: biological process
Evidence codes: IMP mutant phenotype; ISS sequence or structural similarity

Genes annotated directly (2):
- Epha7 (Eph receptor A7): involved in, ISS
- Ppp2r5b (protein phosphatase 2, regulatory subunit B', beta): acts upstream of or within, IMP PMID:19029245

Further genes annotated to more specific terms (12):
- Zgpat (zinc finger CCCH-type and G-patch domain containing)
- Jak2 (Janus kinase 2)
- Erbb4 (erb-b2 receptor tyrosine kinase 4)
- Cadm4 (cell adhesion molecule 4)
- Srcin1 (SRC kinase signaling inhibitor 1)
- Arl2bp (ARF like GTPase 2 binding protein)
- Csf1r (colony stimulating factor 1 receptor)
- Rap2b (RAP2B, member of RAS oncogene family)
- Ptpn2 (protein tyrosine phosphatase, non-receptor type 2)
- Errfi1 (ERBB receptor feedback inhibitor 1)
- Hes1 (hes family bHLH transcription factor 1)
- Thy1 (Thy-1 cell surface antigen)

GO term: regulation of peptidyl-tyrosine phosphorylation
Any process that modulates the frequency, rate or extent of the phosphorylation of peptidyl-tyrosine.
Identifier: GO:0050730
Parent terms: is a regulation of protein phosphorylation
Regulates: regulates peptidyl-tyrosine phosphorylation
Child terms with annotated genes: regulation of tyrosine phosphorylation of STAT protein (6); positive regulation of peptidyl-tyrosine phosphorylation (7); negative regulation of peptidyl-tyrosine phosphorylation (5); regulation of protein tyrosine kinase activity (4)
